# NOMO3

Organism: Homo sapiens
Source: miEAA, NPInter mature

microRNAs (5):
hsa-miR-362-5p, hsa-miR-766-3p, hsa-miR-877-3p, hsa-miR-149-3p, hsa-miR-615-3p
